PMC6347712-pnas.1812449116.sd05.xlsx-iPSC IRF7 48H RNAExpress-Gene IRF7
Homo sapiens, Enrichr library Rummagene transcription factors

Study: PMC6347712
Set type: gene sets mined from supplementary tables of open-access papers
Resource: https://rummagene.com/

Genes (726):
ABCF2, ABCF2-H2BK1, ABHD8, ABI2, ACAD8, ACHE, ACIN1, ACSS2, ADAMTS8, ADCY2, ADSL, AGPAT3, AGRN, AHCYL2, AK4, AK4P3, AKAP1, ALDH18A1, ALDH1B1, ALG10, ALG10B, ANKRD1, ANKRD13B, ANP32E, ANXA2,
ANXA2P2, ANXA3, ANXA6, APEX1, APLP1, APMAP, APP, ARFGEF3, ARHGAP29, ARHGEF17, ARRB1, ARRDC4, ATAD3A, ATAD3B, ATAD3C, ATF4, ATP1A2, ATP1B2, ATP8B3, ATXN1, AURKA, AURKAIP1, AXL, B2M, B4GALT4,
B4GALT6, BAG1, BAHCC1, BAX, BBS2, BBS9, BCL2L1, BCORL1, BEX1, BEX2, BID, BMP4, BMP7, BRSK2, BST2, BTBD17, BTBD3, BTG2, BUB3, C1QBP, C1RL, CADM1, CADM4, CALB1, CALN1,
CAMK2D, CAMTA2, CAP2, CAPG, CARS1, CASP8, CAVIN1, CBFA2T2, CBLN1, CCDC6, CCDC86, CCKBR, CCL2, CCND1, CCT2, CCT3, CD70, CD82, CD99, CDC42EP3, CDC50A, CDCA7L, CDH13, CDK1, CDK6,
CDKN1C, CDR2L, CEACAM1, CEACAM5, CEACAM6, CEACAM7, CENPB, CFAP97, CFLAR, CHAC1, CHCHD2, CHCHD2P9, CHGA, CLDN19, CLEC11A, CLIC6, CLN6, CNMD, CNOT9, CNTFR, COL1A1, COL4A1, COL5A1, COL6A1, COL7A1,
COL9A3, CORO1A, CRABP2, CRLF1, CRLS1, CRMP1, CRTAP, CSMD1, CSNK2A1, CSNK2A3, CTBS, CTCFL, CTSB, CTSO, CTTNBP2, CUL1, CUL7, CUL9, CXCL12, CXCL14, CYP27A1, DDB2, DDHD2, DDRGK1, DDX23,
DDX24, DDX46, DDX60, DGKK, DHCR24, DHX33, DHX9, DIAPH2, DKC1, DLL1, DOCK3, DPP10, DSP, DTX3L, DUSP16, DUSP5, DUSP6, DYSF, EBNA1BP2, ECEL1, ECPAS, EDEM2, EDNRB, EEF1A2, EFCAB14,
EFEMP2, EFHD1, EGR1, EHBP1L1, EHHADH, EIF4A3, EIF5A, EIF5AL1, ELFN1, ELOA, ENO2, ENO3, EPB41L5, EPHA1, EPHA2, EPHB1, EPS8L2, ERAP1, ERBB2, ERLEC1, ERRFI1, ETV1, EVA1B, FABP7, FAM124A,
FAM20C, FAT3, FBLN2, FBN2, FBXO17, FBXO2, FDXR, FGF2, FGFR3, FGFRL1, FHDC1, FIBP, FIGNL2, FILIP1, FKBP1A, FKBP1C, FLNC, FMNL3, FOLR1, FOSL1, FOXC1, FOXO1, FSTL1, FTSJ3, GABRP,
GALNT12, GALNT16, GALNT7, GAPDH, GAS7, GBX2, GDAP1, GEMIN5, GIT1, GJA5, GMPR, GNAI1, GNAS, GNG4, GNL3L, GNPAT, GPATCH4, GPI, GPR176, GPR37, GPT2, GRAMD1C, GRIA4, GRIP1, GRIP2,
GRPR, GSN, GSTO1, H1-0, H2AZ1, H2BC13, H6PD, HAPLN4, HAS3, HDAC1, HELZ2, HERC6, HES3, HEY2, HHLA1, HLTF, HMGB2, HMOX1, HNRNPA2B1, HNRNPAB, HNRNPC, HNRNPCL1, HNRNPCL2, HNRNPCL4, HNRNPD,
HNRNPM, HNRNPR, HNRNPU, HPN, HPS3, HRC, HSP90AB1, HSP90AB3P, HSPA2, HSPA5, HSPA8, HSPD1, HTR1A, HTR7, ID1, IDH1, IDH3B, IER2, IFIT1, IFIT1B, IFIT2, IFIT3, IFITM1, IFITM2, IFITM3,
IFNGR2, IGSF1, IGSF9, IL15, IL16, IL17RD, ILF2, IMP3, INHBE, INO80, INPP5D, INSM1, IPO4, IPO5, IRF7, IRX2, ISG15, ITFG1, ITM2B, ITPA, ITPK1, ITPR2, ITPRID1, ITPRIPL2, JPH4,
KARS1, KAT7, KATNAL2, KAZALD1, KCND2, KCNN2, KDM4A, KIF21B, KIF26A, KIF5A, KLHDC7A, KLHL4, KLHL7, KRI1, L1TD1, LAD1, LAMA5, LAMB1, LCK, LDHD, LEPR, LGALS1, LHFPL2, LIMCH1, LITAF,
LMX1B, LOXL2, LOXL4, LPIN1, LPL, LRIG1, LRP8, LRRC4, LRRC8A, LSS, LTBP2, MACF1, MAMDC2, MAPRE1, MAT2A, MATN3, MAVS, MBNL3, MCM2, MCM4, MCM5, MCM6, MCM8, MDN1, MEIOB,
MEIS3, MEIS3P1, MEIS3P2, METTL13, METTL8, MICA, MICB, MIMS2, MMP15, MMP17, MMP24, MN1, MNDA, MORC2, MPP2, MREG, MRFAP1, MRFAP1L1, MRPL57, MRTO4, MSH2, MT1X, MT2A, MTHFD1L, MVD,
MVP, MXRA8, MYBBP1A, MYCN, MYH10, MYL6, MYL9, MYO5C, MYO6, NABP2, NACC2, NALF2, NCOA5, NDRG1, NEBL, NECAB3, NEFM, NFE2L3, NGFR, NHP2, NID1, NINL, NIPA1, NLGN2, NLGN4X,
NLGN4Y, NLRP2, NLRP7, NMI, NNAT, NNT, NOL4L, NOLC1, NOP2, NOP56, NOTCH3, NPM1, NPTXR, NREP, NRP2, NSFL1C, NSG1, NT5C2, NUCLEOLIN, NUSAP1, OAS3, OBI1, ODC1, OLFM1, OLFML3,
OLIG3, OR52A5, OSMR, PABPC4, PAK1IP1, PALM, PALM3, PANK2, PARP10, PARP12, PARP14, PARP9, PAX7, PBX2, PCDH1, PCDH10, PCDH7, PCID2, PCLO, PCNA, PDE4DIP, PDGFA, PDGFC, PDSS1, PDZD4,
PEBP1, PEG10, PES1, PEX26, PFAS, PGAM5, PGAP2, PGGHG, PGM1, PHLDA1, PHLDA3, PIDD1, PIEZO2, PKP2, PLA2G4C, PLAAT3, PLCB3, PLCH1, PLD1, PMAIP1, PNPLA8, POLA1, POLR1B, POLR1C, POLR3G,
POU3F1, PPM1G, PPP1R14B, PPP1R3D, PPP2R2B, PPP3CA, PRELID3B, PRKAR1B, PRMT5, PROCR, PRODH, PROS1, PRPF19, PSAT1, PSG1, PSG3, PSG4, PSG6, PSG7, PSG8, PSG9, PSMC4, PSMD14, PSMD2, PSME1,
PSME2, PSME3, PSMF1, PTCHD4, PTDSS1, PTH1R, PTPRM, PUS1, PYHIN1, QPCT, RAB15, RAB20, RAI1, RAN, RARRES2, RBM19, RCC1, RGMB, RGS10, RGS5, RHOBTB3, RIGI, RIPOR1, RNASET2, RNPEPL1,
RPS26, RPS26P11, RPS27L, RRBP1, RRM2, RRM2B, RRP1B, RRP36, RRS1, RYR1, SAFB2, SAMD8, SAMHD1, SCARB2, SCG3, SCRN1, SDC2, SDC4, SEC14L1, SEC23B, SEC24D, SEMA6A, SEPHS1, SERPINB9, SERPINE1,
SERPINE2, SESN1, SF3A3, SF3B3, SFRP1, SFXN5, SHFL, SHISA2, SHISAL1, SHTN1, SIT1, SIX3, SLC12A4, SLC16A3, SLC1A5, SLC22A23, SLC23A2, SLC29A1, SLC38A5, SLC39A14, SLC3A2, SLC43A3, SLC5A3, SLC5A6, SLC7A1,
SLC7A11, SLC7A2, SLC7A5, SLC7A8, SLC8A2, SLFN12, SLFN12L, SLTM, SMPD1, SNAPC1, SNRPB, SNTB1, SNU13, SNX14, SNX5, SOCS2, SORD, SOX3, SP8, SPARC, SPART, SPATA13, SPIB, SQLE, SRM,
SRP68, SRRT, SSRP1, ST6GALNAC2, ST8SIA3, STC2, STX16, SULF2, SURF2, SUSD3, SV2A, SYNCRIP, SYP, SYT2, TACC2, TAPBP, TARS1, TBX1, TCAF1, TDRD7, TDRP, TEAD3, TENM1, TERF1, TEX10,
TFAP2C, THOC5, THRAP3, TIMM44, TJP3, TLCD4, TM9SF4, TMEM132B, TMEM151B, TMEM200B, TMEM232, TMEM256, TMEM26, TMEM54, TMSB4X, TNC, TNFRSF10A, TNFRSF10B, TNFRSF10C, TNFRSF10D, TNIK, TNNI3, TNNT1, TNRC18, TOB1,
TP53, TP53BP1, TP53I11, TP53INP1, TPD52, TPM1, TRIM14, TRMT1, TRPC6, TSPAN18, TSR1, TTLL12, TTYH1, TUBA1A, TUNAR, TVP23A, TXNIP, U2AF2, UBTF, UCHL1, UGGT2, UNC13A, UNC5D, USP44, UTF1,
UTP14A, UTP14C, UTP20, UTP4, VCL, WDR46, WDR72, WFDC2, WLS, WWTR1, XRN2, XYLT1, ZC3H15, ZCCHC3, ZDHHC14, ZDHHC22, ZEB1, ZFP42, ZMAT3, ZNF202, ZNF493, ZNF516, ZNF600, ZNFX1, ZSCAN2,
ZSWIM6
